Goblet cell, Caecum
Mus musculus, CellMarker 2.0

Cell Ontology: CL:0000160
Papers: Defining the early stages of intestinal colonisation by whipworms. Nature communications 2022 (PMID 35365634)
Tissue: Caecum
Condition: normal

Marker genes (1):
- Muc2 (mucin 2): experiment (PMID 35365634)
